Organism: Homo sapiens
Source: Harmonizome dataset DisGeNET Gene-Disease Associations
Set type: disease
Association: gene-disease associations curated from genetic association studies
Measurement: genetic association by data aggregation from genome-wide association and other genetic association studies

Genes (34):
- PRDM2 (PR/SET domain 2)
- CCNB1 (cyclin B1)
- HES1 (hes family bHLH transcription factor 1)
- PGR (progesterone receptor)
- MYC (MYC proto-oncogene, bHLH transcription factor)
- MIF (macrophage migration inhibitory factor)
- PTEN (phosphatase and tensin homolog)
- MLLT10 (MLLT10 histone lysine methyltransferase DOT1L cofactor)
- ALAD (aminolevulinate dehydratase)
- TP53 (tumor protein p53)
- MMP11 (matrix metallopeptidase 11)
- MKI67 (marker of proliferation Ki-67)
- NF2 (NF2, moesin-ezrin-radixin like (MERLIN) tumor suppressor)
- CTSL (cathepsin L)
- IL1B (interleukin 1 beta)
- MIB1 (MIB E3 ubiquitin protein ligase 1)
- CDKN2A (cyclin dependent kinase inhibitor 2A)
- CSTB (cystatin B)
- TIMP1 (TIMP metallopeptidase inhibitor 1)
- SMO (smoothened, frizzled class receptor)
- MMP9 (matrix metallopeptidase 9)
- GJA1 (gap junction protein alpha 1)
- AKT1 (AKT serine/threonine kinase 1)
- BAP1 (BRCA1 associated deubiquitinase 1)
- STMN1 (stathmin 1)
- HGF (hepatocyte growth factor)
- PCNA (proliferating cell nuclear antigen)
- FASN (fatty acid synthase)
- DDX3X (DEAD-box helicase 3 X-linked)
- LGALS3 (galectin 3)
- IGF2 (insulin like growth factor 2)
- TIMP3 (TIMP metallopeptidase inhibitor 3)
- CST3 (cystatin C)
- EGFL6 (EGF like domain multiple 6)

Set: Benign Meningioma
Link: https://www.disgenet.org/browser/0/1/0/C0281784
